dimethylglycine dehydrogenase activity
Xenopus tropicalis, Gene Ontology annotations

Catalysis of the reaction: N,N-dimethylglycine + electron-transfer flavoprotein + H2O = sarcosine + formaldehyde + reduced electron-transfer flavoprotein.

Identifier: GO:0047865
Parent terms: is a oxidoreductase activity, acting on the CH-NH group of donors, flavin as acceptor
Aspect: molecular function
Evidence codes: IEA electronic annotation

Genes annotated directly (1):
- dmgdh (dimethylglycine dehydrogenase): enables, IEA
